cpe
Danio rerio, FishEnrichr library GO Biological Process 2018

Set type: genes annotated to a Gene Ontology biological process

Genes (51):
- capn5a (calpain 5a)
- uqcrc2b (ubiquinol-cytochrome c reductase core protein 2b)
- rhbdf1a (rhomboid 5 homolog 1a (Drosophila))
- clpxa (caseinolytic mitochondrial matrix peptidase chaperone subunit Xa)
- si:dkey-16l2
- tll1 (tolloid-like 1)
- capn3b (calpain 3b)
- npepps (aminopeptidase puromycin sensitive)
- ctsll (cathepsin L, like)
- erap1b (endoplasmic reticulum aminopeptidase 1b)
- cpn1 (carboxypeptidase N subunit 1)
- zgc:92590 (zgc:92590)
- zmp:0000001088 (zmp:0000001088)
- si:dkeyp-93a5
- pgpep1l (pyroglutamyl-peptidase I like)
- aph1b (aph-1B gamma-secretase subunit)
- cpda (carboxypeptidase D, a)
- zgc:85932 (zgc:85932)
- si:dkey-26g8
- zgc:136872 (zgc:136872)
- rhbdf1b (rhomboid 5 homolog 1b (Drosophila))
- prss1 (serine protease 1)
- capn3a (calpain 3a, (p94))
- cpm (carboxypeptidase M)
- ren (renin)
- erap1a (endoplasmic reticulum aminopeptidase 1a)
- si:dkey-19b23
- prss59 (serine protease 59, putative)
- habp2 (hyaluronan binding protein 2)
- pgpep1 (pyroglutamyl-peptidase I)
- ide (insulin degrading enzyme)
- cpdb (carboxypeptidase D, b)
- sppl2b (signal peptide peptidase like 2B)
- si:dkey-32n7
- cela1.3 (chymotrypsin like elastase family member 1, tandem duplicate 3)
- he1
- clpxb (caseinolytic mitochondrial matrix peptidase chaperone subunit Xb)
- anpepb.1 (alanyl aminopeptidase, membrane b, tandem duplicate 1)
- zgc:174153 (zgc:174153)
- si:dkey-33m11
- cpo (carboxypeptidase O)
- sppl3 (signal peptide peptidase 3)
- cpz (carboxypeptidase Z)
- si:dkey-267n13
- LOC100005129
- ela2 (elastase 2)
- anpepa (alanyl (membrane) aminopeptidase a)
- LOC100005266
- uqcrc2a (ubiquinol-cytochrome c reductase core protein 2a)
- tysnd1 (trypsin like peroxisomal matrix peptidase 1)
- erap2 (endoplasmic reticulum aminopeptidase 2)
